# Dupuytren contracture

Organism: Homo sapiens
Source: Human Phenotype Ontology gene annotations

An abnormality of the hand resulting from contracture of the palmar fascia with a fixed flexion deformity of the metacarpophalangeal (MCP) joints and the proximal interphalangeal (PIP) joints.

Genes with this phenotype in their diseases (1):
- KIF5A (kinesin family member 5A): Autosomal dominant spastic paraplegia type 10 (ORPHA:100991, occasional)

Identifier: HP:0005679
Parent terms: is a Joint contracture of the hand
